Disease: bruxism
Species: Drosophila melanogaster
Database: Alliance of Genome Resources disease annotations
Description: A sleep disorder that involves involuntarily grinding or clenching of the teeth while sleeping.
Identifier: DOID:2846
Synonyms: bruxism - teeth grinding; teeth grinding; teeth grinding disorder; teeth grinding disorders
Parent terms: is a tooth disease; is a sleep disorder
Evidence codes: IEA electronic annotation

Associated genes (1):
- 5-HT2B (5-hydroxytryptamine (serotonin) receptor 2B): implicated via orthology, IEA based on HTR2A (Hsa)
